Organism: Homo sapiens
Source: miEAA, GO Annotations indirect mature

microRNAs (57):
hsa-miR-7108-3p hsa-miR-3155b hsa-miR-3180 hsa-miR-1237-5p hsa-miR-4488 hsa-miR-6857-3p hsa-miR-197-3p hsa-miR-548s hsa-miR-4755-3p hsa-miR-6846-5p hsa-miR-4701-5p hsa-miR-4435 hsa-miR-100-5p hsa-miR-484 hsa-miR-1247-5p hsa-miR-4447 hsa-miR-3187-3p hsa-miR-4467 hsa-miR-588 hsa-miR-6848-5p hsa-miR-4497 hsa-miR-6845-3p hsa-miR-6795-3p hsa-miR-6826-3p hsa-miR-3160-5p
hsa-miR-5008-5p hsa-miR-1226-5p hsa-miR-122-5p hsa-miR-8052 hsa-miR-4524b-3p hsa-miR-1281 hsa-miR-4721 hsa-miR-3960 hsa-miR-4740-5p hsa-miR-8072 hsa-miR-3196 hsa-miR-6816-5p hsa-miR-4649-5p hsa-miR-3616-3p hsa-miR-3155a hsa-miR-6823-5p hsa-miR-6875-3p hsa-miR-411-5p hsa-miR-6729-5p hsa-miR-4714-3p hsa-miR-4778-3p hsa-miR-4697-5p hsa-miR-4716-5p hsa-miR-3180-3p hsa-miR-4524a-3p
hsa-miR-4258 hsa-miR-6895-3p hsa-miR-4472 hsa-miR-4781-3p hsa-miR-10a-5p hsa-miR-6832-5p hsa-miR-3199

microRNA set: negative regulation of calcium ion transmembrane transport (GO:1903170)
